Organism: Homo sapiens
Source: miEAA, NPInter mature

microRNAs (30):
- hsa-miR-106a-3p
- hsa-miR-106b-3p
- hsa-miR-1306-3p
- hsa-miR-136-3p
- hsa-miR-145-3p
- hsa-miR-18a-3p
- hsa-miR-18b-5p
- hsa-miR-20b-3p
- hsa-miR-22-3p
- hsa-miR-302a-3p
- hsa-miR-302b-3p
- hsa-miR-302d-3p
- hsa-miR-302e
- hsa-miR-372-3p
- hsa-miR-373-3p
- hsa-miR-374a-3p
- hsa-miR-374b-3p
- hsa-miR-410-3p
- hsa-miR-4735-5p
- hsa-miR-495-3p
- hsa-miR-5195-3p
- hsa-miR-519d-3p
- hsa-miR-520a-5p
- hsa-miR-520b-3p
- hsa-miR-520c-3p
- hsa-miR-520d-5p
- hsa-miR-520e-3p
- hsa-miR-526b-3p
- hsa-miR-5688
- hsa-miR-93-3p

microRNA set: PTGR2
